Organism: Homo sapiens
Source: Harmonizome dataset GeneRIF Biological Term Annotations
Set type: biological term
Association: gene-biological term associations from literature-supported statements describing functions of genes
Measurement: association by literature curation

Genes (57):
DSC3, PKP1, ST18, HLA-DQA1, CD86, MORC3, CHRM1, TAP2, CHRNA7, PPL, IL4, CTLA4, EVPL, PERP, FASLG, MMP9, IL17A, CD40, IL10, DSG3, PLAU, HLA-C, CAT, HLA-DRB1, MAPK14,
FCN2, HLA-G, MAPKAPK2, HSPB1, HLA-E, DSG1, MIF, IL6, IL23A, CD40LG, CD28, TP53, HLA-B, IL4R, CDK2, TNF, BAX, CIITA, HLA-DQB1, ATP2C1, TNFSF13B, PKP3, FOXP3, SRC, ICOS,
HLA-A, MBL2, DSG4, ADD1, PTPN22, SPP1, EGFR

Gene list: pemphigus
